Organism: Saccharomyces cerevisiae S288C
Source: Gene Ontology annotations
Aspect: molecular function
Evidence codes: IDA direct assay

Genes annotated directly (1):
- TOP3: enables, IDA PMID:27257063

GO term: RNA topoisomerase activity
Catalysis of the transient cleavage and passage of individual RNA strands or double helices through one another, resulting a topological transformation in RNA.
Identifier: GO:0140226
Parent terms: is a nucleic acid conformation isomerase activity; is a catalytic activity, acting on RNA
